microRNA set: GO0016585 chromatin remodeling complex
Species: Mus musculus
Database: miEAA, miRWalk GO mature

microRNAs (16):
- mmu-miR-190a-5p
- mmu-miR-297a-5p
- mmu-mir-100
- mmu-miR-541-5p
- mmu-miR-145a-5p
- mmu-miR-122-5p
- mmu-miR-26a-5p
- mmu-miR-30e-5p
- mmu-miR-15a-5p
- mmu-miR-324-3p
- mmu-miR-181a-5p
- mmu-miR-7b-5p
- mmu-miR-425-5p
- mmu-let-7b-5p
- mmu-miR-124-3p
- mmu-miR-340-5p
